GO term: modification of postsynaptic actin cytoskeleton
Species: Canis lupus familiaris
Database: Gene Ontology annotations
Description: Any process that modifies the structure of a postsynaptic actin cytoskeleton.
Identifier: GO:0098885
Synonyms: postsynaptic actin cytoskeleton remodelling
Parent terms: is a modification of postsynaptic structure
Aspect: biological process
Evidence codes: IBA biological aspect of ancestor; IEA electronic annotation

Genes annotated directly (1):
- CTTN (cortactin): involved in, IBA

Genes annotated directly: involved in, IEA (5):
SPTB, WASF3, DIXDC1, WASF1, CTNNA2
